cellular polysaccharide biosynthetic process (GO:0033692)
Caenorhabditis elegans, WormEnrichr library Coexpression Predicted GO Biological Process 2018

Set type: genes predicted for the term from their co-expression with genes already linked to it

Genes (200):
srp-1, nipi-4, cope-1, atg-4.1, aqp-4, mab-9, mab-21, R07B7.9, nab-1, ift-74, F47G4.4, lin-11, srh-244, aptf-1, sgn-1, bbs-8, arl-3, C30A5.10, decr-1.1, ttr-52, mks-1, pdi-2, unc-30, che-13, W02B12.1,
pst-2, hch-1, fax-1, plpp-1.2, sym-2, jkk-1, K02G10.5, pcm-1, nsy-4, peb-1, kap-1, hlh-13, nphp-1, lgc-20, F41E7.2, C05C8.7, lgc-44, tmem-231, F49E12.10, mksr-1, bbs-1, swt-4, nxt-1, ebp-1, lin-44,
galt-1, ast-1, nhx-1, egl-46, wrt-1, unc-69, T06A4.1, ZK792.7, bbs-2, strm-1, col-121, egl-38, dyf-18, unc-115, mks-3, T06C12.12, sorf-1, lin-31, lim-4, dhs-21, tap-1, twk-35, rabr-1, let-4, mps-2,
pfut-1, B0205.4, hlh-15, vab-3, ergi-2, F57B9.1, T09F5.1, ifta-2, bus-18, erd-2.1, nhx-9, dma-1, bro-1, D1005.2, sfrp-1, snf-1, cnd-1, dyf-1, daf-10, calf-1, unc-42, tbx-2, phy-4, mks-6, lpr-6,
nstp-9, col-76, vps-25, cav-2, F14B4.1, pha-2, ceh-28, dct-14, abch-1, R05G6.5, trpp-6, osm-5, lgc-28, pst-1, ceh-6, osm-6, hlh-4, cdh-3, acr-14, pgph-3, ptr-4, srh-219, jbts-14, dpy-2, tba-6,
W09D10.5, bre-1, twf-2, mig-1, his-41, atf-2, srh-137, ncap-1, Y38C1AB.1, clhm-1, rrc-1, ckb-4, F11A10.6, unc-98, ets-5, nhr-23, bus-22, mksr-2, cic-1, lim-7, cdf-2, W03F9.4, glr-8, srh-127, Y71F9AR.2,
apm-3, lpr-4, dsc-1, dhhc-11, tut-2, bus-17, ceh-31, nmgp-1, gpa-9, unc-3, lpr-1, C56G2.4, hlh-6, R04B3.2, cogc-6, hbl-1, sup-9, ztf-3, osm-12, mks-2, tmem-218, dhhc-9, abcx-1, nfyc-1, ikb-1,
bus-8, ift-20, unc-86, F26E4.3, che-2, ces-1, srh-25, mls-1, K07C11.10, mboa-1, daf-19, xbx-1, ric-19, rhgf-2, F48F7.3, col-105, ntp-1, lgc-27, mig-17, nstp-10, Y34B4A.2, ceh-34, ceh-22, ehn-3, Y105E8B.9
